Organism: Drosophila melanogaster
Source: FlyEnrichr library GO Biological Process 2018
Set type: genes annotated to a Gene Ontology biological process

Genes (35):
Ctns, CG7888, CG1628, NAAT1, CG1607, path, ChT, mnd, NKCC, CG1698, sbm, CG4991, CG13743, CG4476, gb, CG5535, CG8850, CG16700, VGAT, List, kcc, acs, mah, CG32079, CG30394,
CG12773, CG15279, JhI-21, polyph, CG7255, CG13248, CG12531, CG13384, CG8785, Ncc69

Gene list: amino acid transmembrane transport (GO:0003333)
